microRNA set: LIMA1
Species: Homo sapiens
Database: miEAA, miRTarBase mature

microRNAs (73):
hsa-miR-106a-5p, hsa-miR-106b-5p, hsa-miR-10a-5p, hsa-miR-1267, hsa-miR-130b-3p, hsa-miR-16-5p, hsa-miR-17-5p, hsa-miR-186-5p, hsa-miR-190a-3p, hsa-miR-20a-5p, hsa-miR-20b-5p, hsa-miR-27a-3p, hsa-miR-299-5p, hsa-miR-29b-2-5p, hsa-miR-302a-3p, hsa-miR-302b-3p, hsa-miR-302c-3p, hsa-miR-302d-3p, hsa-miR-302e, hsa-miR-3074-3p, hsa-miR-30c-5p, hsa-miR-3120-3p, hsa-miR-3144-3p, hsa-miR-3152-5p, hsa-miR-3194-3p,
hsa-miR-339-5p, hsa-miR-33a-5p, hsa-miR-3609, hsa-miR-3613-3p, hsa-miR-3613-5p, hsa-miR-3620-3p, hsa-miR-365a-3p, hsa-miR-367-5p, hsa-miR-371b-5p, hsa-miR-372-3p, hsa-miR-373-3p, hsa-miR-373-5p, hsa-miR-4259, hsa-miR-451b, hsa-miR-4715-5p, hsa-miR-4775, hsa-miR-4777-3p, hsa-miR-4796-3p, hsa-miR-496, hsa-miR-499a-3p, hsa-miR-5011-5p, hsa-miR-519a-3p, hsa-miR-519b-3p, hsa-miR-519c-3p, hsa-miR-519d-3p,
hsa-miR-520a-3p, hsa-miR-520b-3p, hsa-miR-520c-3p, hsa-miR-520d-3p, hsa-miR-520e-3p, hsa-miR-526b-3p, hsa-miR-548ah-5p, hsa-miR-548az-5p, hsa-miR-548t-5p, hsa-miR-5691, hsa-miR-6072, hsa-miR-616-5p, hsa-miR-670-3p, hsa-miR-6768-3p, hsa-miR-6802-3p, hsa-miR-6805-3p, hsa-miR-6814-5p, hsa-miR-6836-3p, hsa-miR-6865-3p, hsa-miR-6891-3p, hsa-miR-875-5p, hsa-miR-877-3p, hsa-miR-93-5p
